Gene list: PMC9545041-PCMR-35-517-s005.xlsx-WGCNA modules-Down Grey
Species: Homo sapiens
Database: Enrichr library Rummagene signatures
Study: PMC9545041
Set type: gene sets mined from supplementary tables of open-access papers
Resource: https://rummagene.com/

Labelled down (689):
ABCA6, ACAN, ACHE, ACP3, ACTB, ACTR1B, ADAM12, ADAMTS1, ADAMTS10, ADAMTS15, ADAMTS4, ADAMTS5, ADAMTS9, ADGRE1, ADGRL3, ADRA1B, ADRA2A, AFAP1, AFAP1L2, ANGPT1, ANGPTL4, ANK3, ANKRD1, ANKRD45, APLN,
AQP1, AQP3, ARHGDIB, ARHGEF19, ARHGEF9, ARID5A, ASF1A, ASTN1, ATP8B3, ATXN7L3, AZGP1, B2M, B3GALT2, B3GNT7, B3GNT9, B4GALNT1, B4GALNT4, BACE1, BAD, BARX1, BBS2, BEND6, BIN1, BMERB1, BMP1,
BMP6, BMPER, C1QL1, C1QTNF3, C1QTNF6, C1R, C1RL, C1S, C5, CADM1, CADM3, CALB2, CALCOCO1, CALHM2, CAMK1D, CAMK2G, CAMP, CARD11, CARD19, CARD6, CASP7, CATSPER1, CAVIN1, CCDC28B, CCDC74A,
CCDC74B, CCDC81, CCM2, CD14, CD180, CD1D, CD27, CD2BP2, CD36, CD53, CD55, CD96, CDC37L1, CDC42EP1, CDC42EP5, CDH11, CDH6, CDIPT, CDK14, CDK2AP2, CDR2L, CDYL2, CEMIP, CEP126, CFL1,
CHD5, CHMP1A, CHN1, CHRM3, CHRNB1, CIBAR1, CITED4, CKAP4, CLK4, CLSTN2, CLSTN3, CNGA1, CNIH2, CNR1, COL1A2, COL4A1, COL4A2, COL4A3, COL4A4, COL5A2, COL8A1, COLEC10, COPZ2, CORO1A, COX7A1,
CPA4, CPNE2, CPXM2, CRAT, CREB3, CRIP2, CRISPLD2, CSMD2, CSTPP1, CT45A1, CT45A10, CT45A2, CT45A3, CT45A5, CT45A6, CT45A7, CT45A8, CT45A9, CTDSP1, CTNNBIP1, CTTNBP2NL, CTXN1, CXCL14, CYB561, CYLD,
CYP1B1, CYTH2, DAB1, DAGLB, DCBLD1, DCTN3, DDO, DDR1, DERL3, DGLUCY, DIO2, DIXDC1, DLG4, DLX1, DLX2, DMD, DNM1, DOCK4, DOK1, DPCD, DPM2, DSEL, DUSP7, DYNLT1, DYNLT2B,
EBF1, EBF4, ECSCR, EFEMP1, EFEMP2, EFNA4, EFNA5, EFS, EHBP1L1, EHD1, ELMO1, ELOVL4, EML6, EPHB1, EPOP, ERBB2, ERMAP, ETFB, F2RL2, FABP6, FAM171A1, FAM3A, FAM43A, FAM89B, FAP,
FAT3, FBLN2, FBN2, FBRS, FBXL18, FBXL19, FERMT3, FGFR1, FGFRL1, FLRT2, FLT1, FOXC1, FOXC2, FOXD2, FOXF1, FOXR2, FREM1, FREM2, FRMPD4, FSCN1, FSD1, FST, FZD4, G6PD, GADD45B,
GAL3ST4, GALNT13, GALNT5, GAP43, GATA2, GBP1, GBP2, GBP3, GCNT1, GEM, GFRA1, GFRA2, GJA1, GJA5, GLI1, GLI2, GLI3, GLIPR1, GLIS3, GLRB, GNA12, GOLM2, GPR137, GPR155, GPX3,
GRK5, GRM8, GSC, H2AX, HAND2, HDGF, HEPH, HES7, HHEX, HMGB2, HOXA2, HOXA3, HOXA9, HOXB2, HOXB3, HOXB5, HOXB6, HOXB8, HOXB9, HOXC12, HRCT1, HS6ST3, IBSP, ICAM5, ID1,
IER2, IFI44, IFITM2, IFITM3, IFT22, IFT57, IGFBP5, IL18R1, IL7, IL7R, INHA, INHBB, IP6K2, IQSEC2, IRAK1, ISG15, ISY1, ISY1-RAB43, ITGA11, ITGA6, ITPRID2, JMJD1C, JUNB, KAZALD1, KCNE4,
KCNK5, KCNQ3, KDELR2, KIAA0040, KIF21B, KIRREL3, KLHL4, KLK6, KLRC2, KLRC4, KRCC1, KRT81, KRT86, KRT9, KSR1, LCTL, LDB2, LDOC1, LGALS1, LGI4, LIFR, LPL, LRP1, LRRC17, LSM6,
LSP1, LTB4R, LTB4R2, LTBP4, LUC7L, MAFK, MAML2, MAP2, MAP7D1, MATN3, MBOAT7, MCUB, MED30, MEIS3, MEIS3P1, MEIS3P2, METTL27, MEX3D, MGAT3, MICALL2, MINDY4, MLKL, MLLT11, MMP1, MN1,
MRC2, MRPL28, MT1X, MT2A, MUC1, MUC15, MUC5B, MXD3, MYADM, MYOZ2, MYPN, MZF1, NALF1, NAP1L2, NDP, NECAP2, NEGR1, NEUROG2, NFASC, NFIC, NFIX, NFYB, NIBAN2, NID1, NIPAL1,
NLGN2, NLGN4X, NLGN4Y, NLRP1, NME7, NMI, NOG, NOTCH1, NOVA2, NPTX1, NPTX2, NR2F2, NTNG2, NTRK3, NUDT16L1, NXF3, OLFML2A, OLFML3, OPCML, OR2W3, ORAI2, OSBPL3, OTULINL, P3H2, P4HA2,
P4HA3, P4HTM, PALM3, PAM, PAQR6, PARM1, PARP12, PCBP3, PCDH10, PCDH12, PCDH18, PCDHA1, PCDHA6, PCDHA7, PCDHA8, PCDHA9, PCDHB10, PCDHB11, PCDHB12, PCDHB13, PCDHB14, PCDHB15, PCDHB2, PCDHB8, PCDHB9,
PCDHGC3, PCOLCE, PCSK5, PCSK7, PDE4A, PDGFB, PDIA2, PDZD2, PELO, PHF21A, PIK3CG, PIN4, PINK1, PKDCC, PKIG, PLA2G7, PLBD1, PLCB3, PLCD3, PLEKHH3, PLP2, PLPP1, PLXNA3, POGLUT2, PPIC,
PPM1M, PPP1R14B, PPP4C, PRAF2, PRB1, PRB2, PRB3, PRB4, PRH1, PRH2, PRIMA1, PRKAB1, PRKCA, PROX1, PRR14, PRRT2, PRSS35, PSENEN, PSMB9, PSMD7, PSME1, PSME2, PTGS1, PTMS, PTN,
PTPRN, PXDN, PXYLP1, RAB13, RAB31, RAB40C, RAC2, RAP1GAP2, RAP2C, RASSF1, RASSF4, RBPJ, RCN1, REG3G, REM1, RFLNA, RGS16, RGS17, RGS2, RGS5, RGS7, RHOU, RIGI, RNASE1, RNF128,
RNF152, RNF26, ROBO3, ROGDI, ROM1, RPL13, RTL8A, RTL8B, RTL8C, RTN1, RUNX1T1, RUSC2, S100A5, S1PR5, SALL1, SAMD1, SAMD11, SAMD9L, SAMHD1, SAP30, SCARA3, SCRG1, SCUBE3, SEC24D, SEC61G,
SELENOP, SERPINA3, SERPINA5, SERPIND1, SERPINH1, SERTAD1, SERTAD3, SETD7, SEZ6L2, SGF29, SGMS1, SH3GL1, SH3KBP1, SHISA5, SHISA9, SIDT2, SLC10A3, SLC14A1, SLC15A3, SLC16A3, SLC1A1, SLC24A3, SLC35F3, SLC44A2, SLCO2A1,
SLCO2B1, SLFN11, SLFN13, SMAD7, SMOC1, SNRPG, SNRPGP15, SNX15, SORCS2, SOX11, SPOCK1, SRGN, SRPX2, SSBP2, SSR2, ST6GALNAC6, ST8SIA4, ST8SIA5, STAC, STC1, STING1, STK11, STX1B, STX4, STX5,
SULF1, SULF2, SVBP, SYNPO2, SYT1, SYT6, SYTL5, TAC1, TAGLN2, TAPBP, TAPBPL, TBX3, TBXAS1, TCAF2, TCAF2C, TCEA2, TCEAL3, TCEAL5, TCP11L1, TENT5B, TENT5C, TFR2, TGFA, TIMP1, TLE4,
TLL1, TLR4, TM4SF1, TMEM158, TMEM205, TMEM44, TMEM45A, TMEM47, TMEM59L, TMEM63C, TMEM8B, TMSB10, TNFAIP6, TNFRSF10A, TNFRSF10B, TNFRSF10C, TNFRSF10D, TNFRSF11A, TNFRSF11B, TNNT1, TOR1A, TOR1B, TOX, TOX2, TOX3,
TRHDE, TRIM46, TRIM58, TRMT112, TRPM4, TSPAN18, TSPYL2, TSSC4, TUBB2B, TUT7, TWSG1, TXK, TYMP, UAP1, UBE2E3, UBE2QL1, UBXN1, UNC13A, UNC93B1, UTRN, VAMP1, VAV2, VCAN, VIPR1, VIT,
VOPP1, VSIR, VSNL1, WBP1, WDR54, WFDC2, WFDC3, WSCD1, YIPF2, ZEB1, ZFAND2A, ZFP36, ZFP36L1, ZFTA, ZMAT4, ZNF117, ZNF202, ZNF358, ZNF385A, ZNF436, ZNF469, ZNF48, ZNF486, ZNF488, ZNF490,
ZNF506, ZNF580, ZNF595, ZNF679, ZNF708, ZNF716, ZNF718, ZNF722, ZNF726, ZNF728, ZNF732, ZNF735, ZNF90, ZSWIM4
